# STK19 (winged helix repair factor 1)

Organism: Homo sapiens
Source: KEA3, HIPPIE library
Content: binding partners from HIPPIE

Interacting proteins (9):
- BHLHE40 (basic helix-loop-helix family member e40)
- IMPDH1 (inosine monophosphate dehydrogenase 1)
- POLE (DNA polymerase epsilon, catalytic subunit)
- POLR2G (RNA polymerase II subunit G)
- PRAME (PRAME nuclear receptor transcriptional regulator)
- SF3B4 (splicing factor 3b subunit 4)
- SLC29A1 (solute carrier family 29 member 1 (Augustine blood group))
- SP3 (Sp3 transcription factor)
- TRIM23 (tripartite motif containing 23)
